Yersiniabactin iModulon
Pseudomonas syringae pv. tomato DC3000, iModulonDB, dataset modulome

Function: Biosynthesis and transport of yersiniabactin
Category: Exometabolites
Method: independent component analysis of an RNA expression compendium
Expression variance explained: 11.24%

Member genes:
- pchA (PSPTO_2595): isochorismate synthase [Coenzyme transport and metabolism]
- pchB (PSPTO_2596): isochorismate lyase [Amino acid transport and metabolism]
- ybtE (PSPTO_2597): yersiniabactin biosynthesis salycil-AMP ligase YbtE [Secondary metabolites biosynthesis, transport, and catabolism]
- irp4 (PSPTO_2598): thioesterase [Secondary metabolites biosynthesis, transport, and catabolism]
- irp3 (PSPTO_2599): thiazolinyl imide reductase [Secondary metabolites biosynthesis, transport, and catabolism]
- irp1 (PSPTO_2600): type I polyketide synthase [Secondary metabolites biosynthesis, transport, and catabolism]
- PSPTO_2601: MFS transporter [Amino acid transport and metabolism]
- PSPTO_2602: non-ribosomal peptide synthetase [Secondary metabolites biosynthesis, transport, and catabolism]
- PSPTO_2603: ABC transporter ATP-binding protein [Inorganic ion transport and metabolism]
